Organism: Homo sapiens
Source: miEAA, NPInter mature

microRNAs (60):
hsa-miR-106a-3p, hsa-miR-106b-3p, hsa-miR-1183, hsa-miR-1224-3p, hsa-miR-1225-3p, hsa-miR-1265, hsa-miR-130b-3p, hsa-miR-1323, hsa-miR-146a-3p, hsa-miR-146b-3p, hsa-miR-151a-3p, hsa-miR-153-3p, hsa-miR-16-2-3p, hsa-miR-17-3p, hsa-miR-186-3p, hsa-miR-195-3p, hsa-miR-20a-3p, hsa-miR-20b-3p, hsa-miR-224-3p, hsa-miR-24-2-5p, hsa-miR-30a-3p, hsa-miR-30b-3p, hsa-miR-30c-1-3p, hsa-miR-30d-3p, hsa-miR-30e-3p,
hsa-miR-3137, hsa-miR-3145-3p, hsa-miR-3163, hsa-miR-3169, hsa-miR-3529-5p, hsa-miR-374b-3p, hsa-miR-4261, hsa-miR-4280, hsa-miR-4284, hsa-miR-4323, hsa-miR-4458, hsa-miR-448, hsa-miR-450a-5p, hsa-miR-494-3p, hsa-miR-519d-3p, hsa-miR-520b-3p, hsa-miR-520c-3p, hsa-miR-520f-3p, hsa-miR-520g-3p, hsa-miR-520h, hsa-miR-522-3p, hsa-miR-526b-3p, hsa-miR-544b, hsa-miR-548a-3p, hsa-miR-548e-3p,
hsa-miR-548f-3p, hsa-miR-548g-3p, hsa-miR-548o-3p, hsa-miR-548t-5p, hsa-miR-548x-3p, hsa-miR-570-3p, hsa-miR-589-3p, hsa-miR-769-3p, hsa-miR-889-3p, hsa-miR-93-3p

microRNA set: SCML2
